GO term: negative regulation of mitotic spindle assembly checkpoint signaling
Species: Macaca mulatta
Database: Gene Ontology annotations
Description: Any process that stops, prevents, or reduces the frequency, rate or extent of negative regulation of mitotic spindle assembly checkpoint signaling.
Identifier: GO:0140499
Parent terms: is a negative regulation of cell cycle process; is a positive regulation of mitotic metaphase/anaphase transition; is a positive regulation of mitotic sister chromatid segregation; is a negative regulation of spindle checkpoint; is a regulation of mitotic cell cycle spindle assembly checkpoint
Regulates: negatively regulates mitotic spindle assembly checkpoint signaling
Child terms with annotated genes: deactivation of mitotic spindle assembly checkpoint (2)
Aspect: biological process
Evidence codes: IEA electronic annotation

Genes annotated directly (2):
- SKA1 (spindle and kinetochore associated complex subunit 1): involved in, IEA
- SKA3 (spindle and kinetochore associated complex subunit 3): involved in, IEA

Further genes annotated to more specific terms (2):
MAD2L1BP, PRAP1
